microRNA set: CUGCACU
Species: Mus musculus
Database: miEAA, miRBase Seed family mature

microRNAs (1):
mmu-miR-191-3p
